# phosphoric ester hydrolase activity

Organism: Sus scrofa
Source: Gene Ontology annotations
Aspect: molecular function
Further genes annotated only to more specific terms: 350
Evidence codes: IEA electronic annotation

Catalysis of the reaction: RPO-R' + H2O = RPOOH + R'H. This reaction is the hydrolysis of any phosphoric ester bond, any ester formed from orthophosphoric acid, O=P(OH)3.

Genes annotated directly (2):
- FBP2 (fructose-bisphosphatase 2): enables, IEA
- FBP1 (fructose-bisphosphatase 1): enables, IEA

Identifier: GO:0042578
Parent terms: is a hydrolase activity, acting on ester bonds
Child terms with annotated genes: phosphoric diester hydrolase activity (94); phosphatase activity (256); triphosphoric monoester hydrolase activity (1); diphosphoric monoester hydrolase activity (1); phosphoric triester hydrolase activity (1)
